# ticlopidine

Organism: Homo sapiens
Source: DSigDB
Evidence: approved drug, PubChem bioassay activity

Targets (12):
- MAP4K2 (mitogen-activated protein kinase kinase kinase kinase 2)
- SIGMAR1 (sigma receptor chaperone 1): IC50 0.426 uM
- CYP2C9 (cytochrome P450 family 2 subfamily C member 9)
- CYP3A4 (cytochrome P450 family 3 subfamily A member 4)
- CYP2D6 (cytochrome P450 family 2 subfamily D member 6 (gene/pseudogene)): Potency 0.3981 uM; IC50 6.2928 uM
- ESR1 (estrogen receptor 1): Potency 11.8832 uM; Ratio Potency (uM) 21.2929 uM; Potency 23.8911 uM
- CYP1A2 (cytochrome P450 family 1 subfamily A member 2)
- CYP2C19 (cytochrome P450 family 2 subfamily C member 19): Potency 0.0398 uM; IC50 0.6678 uM
- ADRA2B (adrenoceptor alpha 2B): IC50 0.304 uM
- ADRA2C (adrenoceptor alpha 2C): IC50 1.175 uM
- ADRA2A (adrenoceptor alpha 2A): IC50 0.382 uM
- MAP3K3 (mitogen-activated protein kinase kinase kinase 3)
